# COL12A1

Organism: Homo sapiens
Source: miEAA, NPInter mature

microRNAs (18):
- hsa-miR-1180-3p
- hsa-miR-124-3p
- hsa-miR-143-3p
- hsa-miR-21-3p
- hsa-miR-219a-2-3p
- hsa-miR-298
- hsa-miR-3120-3p
- hsa-miR-3140-3p
- hsa-miR-323a-3p
- hsa-miR-383-5p
- hsa-miR-4272
- hsa-miR-491-3p
- hsa-miR-506-3p
- hsa-miR-545-3p
- hsa-miR-559
- hsa-miR-580-3p
- hsa-miR-590-3p
- hsa-miR-760
